Organism: Homo sapiens
Source: ChEA3, Enrichr query co-occurrence library
Content: the 300 genes that most often appear with the factor in gene lists submitted for enrichment analysis

Co-occurring genes (299):
NCOA3, CELSR1, LRIG1, HOOK2, PXDN, TRAF3, PDPK1, SRCAP, EGR1, FEM1C, BHLHE40, HHAT, AURKB, POLR1G, PITRM1, HOOK1, JARID2, POLR1B, EPRS1, FANCA, KLF13, CTDSP2, NSD2, BRD1, LMNB1,
SLC25A21, EZH2, FLNB, ILF3, LCOR, GSE1, MKI67, ARID1A, DNPEP, DUSP12, CHD7, KLF9, TFRC, MYC, HSP90AA1, TMPO, SOX4, AHNAK, CISD2, THBS1, CHEK2, CDK6, POPDC1, DYRK2, ZFHX3,
CDC25A, ITM2C, TOP2A, PIGU, AGO2, DDIT4, TRIO, KDM5B, KLF6, EFNA2, DDR2, PRNP, DHX15, UCK2, SERPINB8, CHD6, ARID3A, HNRNPU, ID3, SLC7A5, SMAD3, KIF11, ETS1, CUX1, PLXNA1,
SMARCA4, DUSP6, ZMIZ1, SLC20A1, JUN, DNMT1, ZFP36L2, MRTFA, MELTF, PKN1, SLC38A1, ZNF292, RUNX1, CENPF, PRDM2, IRS2, GNPDA1, FOS, ATAD2, CEMIP2, SMARCC1, NRIP1, PPRC1, GTPBP4, PRKCSH,
BCL9, DDX21, DOT1L, NCOR2, PFKFB3, TRIB1, SYNE2, PLAGL2, TET3, WEE1, FADS1, SACS, ECT2, KPNA2, CDCA7, MLXIP, CCND1, BAZ1A, NASP, SLC7A1, WNK1, IVNS1ABP, FOSL2, DPYSL2, LARP1,
EP300, MSH6, HOOK3, SORL1, PLXNB2, LBR, MTF2, INSIG1, CHAF1A, PTBP1, RRM2, TSC22D1, EHMT1, CHD9, E2F3, CTPS1, SINHCAF, BCOR, KIF20B, ST3GAL1, USP1, HMGB2, RFWD3, TCF7L1, PHLDA1,
PDE4D, ARID1B, BACH2, MACF1, CITED2, KAT6B, TBL1XR1, MCM3, TRAM2, RCC2, RBPJ, PRC1, ANKRD11, CBX5, MCM6, HNRNPD, CKS2, KHSRP, RRS1, INSL6, CCNG2, TFDP1, SLC4A7, NOLC1, PLPPR3,
SLC2A1, QSER1, ADNP, MRPS12, TXNRD1, B3GNT2, CDT1, SYNCRIP, MPRIP, ZFP36L1, TNRC6B, NFIB, TGFBR1, SLC38A2, NEDD4L, PTP4A3, KLF4, TNRC6C, NIN, POLR2D, ARL4C, TXNIP, CDKN1A, SLC7A6, BTG2,
HIPK2, NCAPD2, MTHFD1L, SH3PXD2A, LRRFIP1, MTHFD2, GATAD2A, TCF7L2, GADD45B, ASPM, HIVEP2, SRSF1, CDCA4, MYH9, TPX2, NUP210, FOXM1, MLF2, RRM1, DUSP4, RHOB, EXO1, TACC2, EFNB2, FOXN3,
ATXN1, PBRM1, ABCC1, TET2, BCL2, SPEN, NOL6, CCDC88C, SREBF2, CHD1, MYBL2, ACOD1, VGLL4, MKNK2, BAZ2A, DIDO1, CHEK1, RFX7, SLC1A4, FASN, NSD1, PIEZO1, IPO5, NAB1, NOTCH1,
TNRC18, OTUD4, MYB, ARID2, H1-0, LDLR, FKBP5, RRP1B, KDM6B, DST, EP400, HIVEP1, PLEC, SYNJ2, MAP4K4, DTL, PFAS, NUP50, MCM4, GDF15, ITGA6, LUZP1, UGCG, DLEC1, NR1D2,
TNFRSF21, TRAF4, MCM10, BCL2L11, B4GALT5, MCL1, MCM7, CHSY1, CERK, IGF2R, DHX9, HECA, HNRNPF, SGK1, ARRDC3, CEP55, NCOA2, CCNA2, PDXK, HMGA1, DCP2, ATP8B2, SGK3, NELL2

Transcription factor: ZBED4 (zinc finger BED-type containing 4)
